Regulator: ASB4 (ankyrin repeat and SOCS box containing 4)
Organism: Homo sapiens
Source: RegNetwork

Targets (2):
ASB4, HIF1AN
